MAOA (Homo sapiens): relations recorded in curated interaction databases

MAOA interacts with A2M (IntAct) [PMID 17174955]; ACTB (IntAct) [PMID 17174955]; AKAP1 (BioGRID) [PMID 34079125]; ALPP (IntAct) [PMID 17174955]; APBB1 (IntAct) [PMID 24284412]; APOD (IntAct) [PMID 17174955]; AR (BioGRID) [PMID 32814769]; ARL8B (IntAct) [PMID 17174955]; ASAH1 (IntAct) [PMID 17174955]; ATP5F1A (IntAct) [PMID 17174955]; ATP5F1B (IntAct) [PMID 17174955]; ATP6V0D1 (IntAct) [PMID 17174955]; ATP6V1A (IntAct) [PMID 17174955]; ATP6V1B2 (IntAct) [PMID 17174955]; AZU1 (IntAct) [PMID 17174955]; CAPN6 (IntAct) [PMID 17174955]; CKMT1A (IntAct) [PMID 17174955]; CKMT1B (IntAct) [PMID 17174955]; COQ9 (BioGRID) [PMID 27499296]; CTSG (IntAct) [PMID 17174955]; CYP11A1 (IntAct) [PMID 17174955]; CYP19A1 (IntAct) [PMID 17174955]; DDOST (IntAct) [PMID 17174955]; DLST (IntAct) [PMID 17174955]; GAPDH (IntAct) [PMID 17174955].
MAOA interacts with GBA1 (IntAct) [PMID 17174955]; GLB1 (IntAct) [PMID 17174955]; GUSB (IntAct) [PMID 17174955]; HNF4A (BIND) [PMID 14988562]; HNRNPL (BioGRID) [PMID 28611215]; HSPA5 (IntAct) [PMID 17174955]; HSPD1 (IntAct) [PMID 17174955]; INS (BioGRID) [PMID 32457219]; MAOB (IntAct/BioGRID) [PMID 28514442, 30021884, 33961781]; MAPT (IntAct) [PMID 35063084]; MIEF1 (IntAct/BioGRID) [PMID 28514442, 33961781]; MPO (IntAct) [PMID 17174955]; MTCH2 (BioGRID) [PMID 32877691]; NDRG1 (IntAct/BioGRID/HPRD) [PMID 17220478]; PLEKHA4 (BioGRID) [PMID 31091453]; PRKN (BioGRID) [PMID 35509820]; PRTN3 (IntAct) [PMID 17174955]; SCARB2 (IntAct) [PMID 17174955]; SLC25A5 (IntAct) [PMID 17174955]; SLC25A6 (IntAct) [PMID 17174955]; STS (IntAct) [PMID 17174955]; TPP1 (IntAct) [PMID 17174955]; VDAC1 (IntAct) [PMID 17174955].